# premature chondrocyte differentiation

Organism: Mus musculus
Source: Mouse Genome Informatics, Mammalian Phenotype annotations of single-gene genotypes

early occurance of the process in which a chondroblast acquires specialized structural and/or functional features of a chondrocyte

Genes whose perturbation gives this phenotype (5):
- Evc (EvC ciliary complex subunit 1): Evc<tm1Jago>/Evc<tm1Jago> PMID:17660199
- Pbx1 (pre B cell leukemia homeobox 1): Pbx1<tm1Mlc>/Pbx1<tm1Mlc> PMID:11566859
- Asap1 (ArfGAP with SH3 domain, ankyrin repeat and PH domain1): Asap1<Gt(RRS873)Byg>/Asap1<Gt(RRS873)Byg> PMID:31246957
- Pth1r (parathyroid hormone 1 receptor): Pth1r<tm1Hmk>/Pth1r<tm3Hmk> PMID:12050144
- Egfr (epidermal growth factor receptor): Egfr<tm2(EGFR)Wag>/Egfr<tm2(EGFR)Wag> PMID:12925580

Identifier: MP:0014107
Synonyms: premature cartilage cell differentiation; premature chondrocyte cell differentiation
Parent terms: is a abnormal chondrocyte differentiation
